Organism: Homo sapiens
Source: Harmonizome dataset CTD Gene-Chemical Interactions
Set type: chemical
Association: gene-chemical associations by manual literature curation
Measurement: association by literature curation

Genes (10):
- STIM1 (stromal interaction molecule 1)
- CYP7B1 (cytochrome P450 family 7 subfamily B member 1)
- PNLIP (pancreatic lipase)
- CASP9 (caspase 9)
- ABCB11 (ATP binding cassette subfamily B member 11)
- ABCC1 (ATP binding cassette subfamily C member 1 (ABCC1 blood group))
- MAPK14 (mitogen-activated protein kinase 14)
- CHRM3 (cholinergic receptor muscarinic 3)
- NR1H4 (nuclear receptor subfamily 1 group H member 4)
- CASP3 (caspase 3)

Gene set: Taurodeoxycholic Acid
A bile acid taurine conjugate of deoxycholic acid. (Chemical Entities of Biological Interest Ontology, CHEBI_9410)
Link: http://ctdbase.org/detail.go?type=chem&acc=D013657
